GO term: nitric oxide-cGMP-mediated signaling
Species: Drosophila melanogaster
Database: Gene Ontology annotations
Description: An intracellular signaling cassette in which the signal is passed on within the cell by nitric oxide (NO) activating soluble guanylyl cyclase (sGC). Includes synthesis of nitric oxide, guanylyl cyclase activity, and downstream effectors that further transmit the signal within the cell following activation by cGMP.
Identifier: GO:0038060
Synonyms: canonical nitric oxide signaling; classical nitric oxide signaling; nitric oxide-cGMP-mediated signal transduction; nitric oxide-cGMP-mediated signaling pathway; nitric oxide-cGMP-mediated signalling pathway; NO-cGMP signaling pathway
Parent terms: is a intracellular signaling cassette
Aspect: biological process
Evidence codes: IBA biological aspect of ancestor; IDA direct assay; IEA electronic annotation

Genes annotated directly (5):
- Nos (Nitric oxide synthase): involved in, IBA
- Gyc88E (Guanylyl cyclase at 88E): involved in, IDA PMID:15485853; IBA
- Capa (Capability): involved in, IDA PMID:11959669
- Gyc89Da (Guanylyl cyclase at 89Da): involved in, IDA PMID:15485853; IEA
- Gyc89Db (Guanylyl cyclase at 89Db): involved in, IDA PMID:15485853; IEA
